PMC9710780-pone.0278155.s001.xlsx-Up-reg DEG-In-Reelin
Homo sapiens, Enrichr library Rummagene signatures

Study: PMC9710780
Set type: gene sets mined from supplementary tables of open-access papers
Resource: https://rummagene.com/

Labelled up (35):
- ACTB (actin beta)
- ARHGAP18 (Rho GTPase activating protein 18)
- ARHGAP28 (Rho GTPase activating protein 28)
- ARHGEF3 (Rho guanine nucleotide exchange factor 3)
- ATRNL1 (attractin like 1)
- CADM1 (cell adhesion molecule 1)
- CCSER1 (coiled-coil serine rich protein 1)
- CDH18 (cadherin 18)
- CLU (clusterin)
- CNKSR2 (connector enhancer of kinase suppressor of Ras 2)
- DLG2 (discs large MAGUK scaffold protein 2)
- DMD (dystrophin)
- GALNT13 (polypeptide N-acetylgalactosaminyltransferase 13)
- GAPDH (glyceraldehyde-3-phosphate dehydrogenase)
- GDAP1 (ganglioside induced differentiation associated protein 1)
- GRK3 (G protein-coupled receptor kinase 3)
- KCNIP4 (potassium voltage-gated channel interacting protein 4)
- KHDRBS2 (KH RNA binding domain containing, signal transduction associated 2)
- LRRC4C (leucine rich repeat containing 4C)
- NRG3 (neuregulin 3)
- NRXN3 (neurexin 3)
- PCBP3 (poly(rC) binding protein 3)
- PCDH7 (protocadherin 7)
- PRKCA (protein kinase C alpha)
- PTPRG (protein tyrosine phosphatase receptor type G)
- RALYL (RALY RNA binding protein like)
- SCN9A (sodium voltage-gated channel alpha subunit 9)
- SDK2 (sidekick cell adhesion molecule 2)
- SEM1 (SEM1 26S proteasome subunit)
- SHTN1 (shootin 1)
- SLC26A3 (solute carrier family 26 member 3)
- SYN3 (synapsin III)
- SYNE1 (spectrin repeat containing nuclear envelope protein 1)
- TCF4 (transcription factor 4)
- TRPM3 (transient receptor potential cation channel subfamily M member 3)
